Transcription factor: EGR1 (early growth response 1)
Species: Homo sapiens
Database: ChEA3 tissue library, all tissues
Content: genes co-expressed with the factor in samples of this tissue

Co-expressed genes (300):
PER2 FOS SCG5 NR4A1 AKAIN1 TTR GCG FOSB RIN2 SCGB2A1 CPE SLC30A8 CHGB TM4SF4 NAA20 JUN BTG2 SSR4 PCSK2 TSPYL1 CYSTM1 UCN3 PTEN QPCT SCG2
ARHGAP1 SCGN ELL2 RGPD5 R3HDM2 CSNK1A1 ARC SAR1B PEMT SEC22B NKX2-2 EGR3 ELAPOR1 SOX9 DEPP1 SCG3 CFC1 SRSF6 RP11-460G11.2 TENT5A MIA2 THAP5 EGR2 FXYD2 PRXL2C
TMED4 ERO1B FXYD6-FXYD2 CYP4V2 FNIP1 MIER1 PON2 CBX6 RAB33B GAD2 ARFGEF3 PHKG1 EGR4 RP11-33B1.1 CPNE8 RP11-385J1.3 FAM76A ING3 SLC35F1 TRA2A SYNGR4 ZDHHC2 ABCC8 SMIM22 PRELID3B
FAP FAM171B RAB3B MOB1B SLC29A4 IRF2BP2 RFX6 REEP3 TTC8 NFIA PTPRN C2CD4A SLC16A12 MIDEAS NEUROD1 SPATA8 CPEB4 SEZ6L MECOM C2CD4B G6PC2 GPX3 HERPUD1 IL1RAPL2 PPP1CB
KCNH6 JUND ARX CARMIL1 LCLAT1 SLC7A8 OCLN INO80D LIMCH1 PALS2 LYSMD1 MEIS2 ZFP36 POGZ ETNK1 ATF3 CHP1 TBC1D24 PAPSS2 CD99 LIN7C TMEM236 TMEM33 THUMPD1 PHLDA1
PCDHB11 RFTN2 KCNA5 UBE4A MRLN ZFX PDXDC2P DYNLT3 ERLN TMEM176B ZNF568 WNT4 PCDH17 ATP6V1G1P7 ARHGAP32 ENPP2 PARM1 STRN3 ABCA5 SPATA1 PCDH15 KCNK16 SLC38A4 TMEM59 INS
PTPRZ1 SLC41A2 TMEM263 PDCD4 HEPACAM2 NPAS4 RGPD6 RAB21 NHSL1 KCNMB2 CEP126 GIPR RP11-166O4.4 MYO3A MAPK1IP1L RO60 RNF180 CACUL1 TOR1AIP2 BEX1 CXXC4 MCOLN3 DNAJC3 CADPS MARCHF6
SPAG16 CNTN4 TMEM61 FNDC3A FYB2 RP4-800M22.4 POU3F3 RP11-16E23.4 GLS TSPAN7 KLF10 ICA1L DIO2 PFKFB2 RP11-677M14.5 SETBP1 RIMBP2 ITGB8 TIAL1 CRYBA2 KCNK3 TPD52 HMGCLL1 RPL29P23 RP11-5A11.1
KPNA6 CEP15 MRPS21P7 CDON CCN1 SRGAP2C GPR50 KCNJ6 IER2 RRAGD GCNT4 ZNF835 TLK1 SGPL1 ENPP5 GSTO2 SLC25A53 CX3CL1 SEC11C PPP1R12A NCMAP TMEM14A CSRNP1 AC063976.7 TCEAL1
RGS17 SPRYD7 EAF1 PDE6A RP11-515E23.1 GEM SLC39A11 PDS5B HUNK TMED6 SNX29 RAB3IP TTC22 ARID5B ZNF165 FGF12 GLI3 SAMD12 AEBP2 N4BP2L2 ZBTB21 KCNC4 FKBP9 PABPC1P11 ZNF331
ZNF621 ISL1 PLPP5 BMS1P16 ZNF836 CFC1B RP11-665C16.1 DDIT3 ZNF280B SYNE4 PCDHGA8 SACK1F ZNF483 AMER3 RGS9 RNASEK CTTN GC EEF1AKMT3 DUSP3 ANO5 RGS4 PAK3 SHISAL2B PCDHB4
SGSM1 TBL1XR1 KLHL42 POU6F2 TSC1 GAS2 PES1P2 TOB1 RAB18 DYNC2LI1 DNAJC24 LIPG CACNB2 XX-CR54.1 BCL10 COA3 UNC80 PPY OTUD6A RHOB DNAJC12 ACVR1C ZBTB20 SAMD8 PCMTD1
